HPAC
Homo sapiens, Harmonizome dataset CCLE Cell Line Gene Expression Profiles

Set type: cell line
Association: gene-cell line associations by differential expression of gene across cell lines
Measurement: gene expression by microarray

High expression (531):
PHACTR3, IFNE, CYP4F12, LOC100652768, ALS2CL, B3GALT5-AS1, EDAR, SCNN1G, CHKA, FAR1, RNF207, JRK, MUC1, CNKSR1, RBM5, CFAP44, CAPRIN2, MST1R, PIM3, LOC339975, CCDC142, SIRT7, MIRLET7BHG, CRIPAK, NBEAL1,
MINDY2, REV1, TJP2, ZNF224, TUBGCP6, EBLN2, NKTR, LOC153684, PKN2, CCNL2, TFCP2L1, MSLN, MUC4, FLNB, C1RL, TMEM198B, SIRAL2, C1RL-AS1, SLC22A13, FGD4, TAS2R10, A4GALT, MON2, PRKCG, NME9,
SRRM2, TSC1, ZBTB35, SLC26A9, TP53I3, TRAK1, GLUL, LENG8, LOC283038, LOC100507424, UVSSA, SRSF11, DAPK1-IT1, CLTC-IT1, ABLIM3, ZDHHC6, TCIRG1, NIPBL, PSCA, ANXA11, TRIOBP, SREK1, GARIN1A, GREB1L, C6orf163,
ALPP, NHSL3, ZNF783, CEACAM6, FLJ21369, CAPZA3, MIR31HG, DROSHA, PADI1, LOC90834, BRD8, CLK1, SPDYE1, MARCHF6, WNT7B, TAS2R9, TENT4A, ALDH3A2, CALCOCO1, ZNF692, PTPRU, SLCO1B3, RGL3, AKAP13, ATG14,
LINC00851, GPATCH8, MFSD8, PRSS22, TOB2, ESYT2, SPG7, ENOSF1, GCLC, MTMR3, NISCH, RBM25, SLC44A5, ABCC3, IFNA1, ICE1, MAN2C1, MSANTD2, MYEOV, CLK4, LOC100506606, EPB41L1, RBM39, RICTOR, MMP28,
NPHP3, ZNF638, LCN12, SRRM1, BEST2, PPL, TCERG1, DAAM1, RIOK3, ZDHHC8, SLTM, CLASRP, SLCO1B1, THOC2, KIF13B, LOC388692, OBSCN, FKBP5, HAL, NAT1, CATSPERE, CDC14B, ERMP1, SMCR5, GTF2A2,
CARD6, MZF1, MYSM1, SH3RF3, OIT3, BRD9, PLCD3, WNK1, PCGF3, LOC100506548, ERCC6L2, SPTBN5, ODF2L, LOC440434, PTCD3, PITPNC1, PCSK7, RXFP3, PLXNB2, PCDH7, PYROXD2, TIA1, A2ML1, NFATC2IP, MSS51,
PILRB, ZNF621, LOC100133039, AHSA2P, ANGPTL2, CCDC17, GPR156, CCN6, GIGYF1, GDA, EPHA2, VSIR, IGSF5, GGNBP2, PTPN4, RNPC3, SORBS2, HMGXB3, RBM6, ALPG, LOC100132356, ACADM, AGFG2, ITPKC, STK39,
FBXL2, FER1L4, PGCKA1, BTBD16, KHDC4, RPRD1B, UNC5B, EVPL, RHBDL2, PPWD1, GSDMC, PP12719, ANKRD50, SLC45A4, ADAM32, PLA2G10, LTBR, PAX7, SLK, BRD1, TMEM165, PITX1, TNRC6B, ARHGEF18, SETD5,
LOC100505912, TMBIM1, BICRA, BLTP1, HLA-F-AS1, SF3B1, SHANK2-AS3, PLEKHA6, NT5C2, UBN2, KCNQ1OT1, COX6B2, SACK1A, TBC1D8, SRGAP1, HAMP, LOC100288637, CAMK2G, FBXO4, KBTBD12, LOC100505658, ERVK13-1, TNFAIP2, ZNF827, TRIM42,
TRAV34, D2HGDH, BDP1, BRD10, EXOC1, NPEPPS, ZNF223, SLMAP, LOC339874, PPP1R12C, PTK6, WDR97, PLEKHA7, ZNF565, TMEM181, CCNT2, LENG9, HEXD, ZNF234, PER1, AASDH, PSMA3-AS1, PRR12, FCHO2, PCED1A,
ZC3H12C, PRR14L, LOC145474, PLEKHM1, ZNF518A, PIK3C2G, RSRP1, CEACAM5, NEAT1, C8orf44, PPA1, ZNF384, RASSF7, NR2C1, PNKP, ZFYVE26, RBM4, MARK3, VILL, DGCR11, HTR3A, CATSPER2, CDK5RAP3, IP6K2, PATJ,
PMFBP1, MCC, FANCL, SCNN1B, VSIG2, SLC23A3, FLJ32255, HOXA3, METTL25, EML3, LOC100506071, GRIN2D, LAMB2, CDC42BPB, CNOT4, MALAT1, GUCY1B2, ZNF133, POLB, HOXA-AS2, GRID1, MBOAT1, SP1, PRKAA1, PFN4,
CYTH2, CYP1B1-AS1, CAPN8, SNORA25, ZNF226, PIGG, ACVR2A, HTRA4, ZNF155, PTPDC1, RNF39, KCP, C15orf32, NYAP1, SZT2, RBMXL1, ELF3, LPCAT4, ITGB6, HP1BP3, ZFC3H1, TGM6, CPLANE1, MBIP, PRRC2C,
SRD5A2, HNRNPA2B1, DNAJC16, HEATR5B, OR3A2, FBXO34, IDUA, LRIG2, MEGF6, CCNL1, C3orf62, RSPH3, ECM1, DHRS9, LOC253044, KLK10, DGCR2, CLINT1, NEDD4L, EPS8L1, GOLGB1, RPS6KB1, SPG11, CLRN1, DTX4,
KRTAP9-4, PLAAT2, RHPN2, ZNF780A, LILRA3, PNISR, SYCP3, DDHD2, CPSF7, ARHGEF3, LOC143188, ATXN7L3, MAOA, SESTD1, NEK8, B3GNT3, SNX31, SGSM2, PPP3R2, WIPF2, IRF3, PLXNB1, FAM13A-AS1, SFTPD, REG3G,
PRKCZ, DGCR8, GCC2, ARRDC2, B3GALT5, ALOX15B, CCDC196, MUCL3, ACSL3, WDR59, ARHGAP32, RAP1GAP2, SMC5, SH3YL1, TARDBP, ACIN1, ATP8B3, CNOT2, SHOC1, LOC100506124, TBC1D2B, S100A7A, EFCAB13, ZMYM2, ZNF404,
RRN3P3, HEATR4, CBLC, PLCE1, CAPN10, LOC692247, KLHL17, TNFRSF21, CLHC1, WSB1, POLQ, RIMOC1, DIRC1, TSNARE1, SYT8, KDM2A, CRYBG2, EP300, SLC25A36, TIAL1, STK36, GTF2IRD1, ARHGAP27P1, SNRNP70, ZNF587,
ZNF264, ARRDC1, TAS2R5, ANP32A-IT1, SLC16A5, SLC6A20, SPIRE2, ANKRD17, CEP95, CEP170B, ZNF780B, CNGA4, SRSF6, TP53AIP1, TFF2, STK38, FSIP2, BAZ2B, ARHGEF28, FNIP1, ZFP36, HOOK2, SREBF1, FOXQ1, BTAF1,
ANKDD1A, LOC100506489, CLOCK, TKT, DNAH2, ZNF587B, CEBPD, MAMDC4, ABTB1, C1orf220, PRM2, LUC7L3, APOC1P1, TMEM86B, RETSAT, ZNF514, MUC5AC, CLK2, SACK1H, TRIM31, PTGES, PLEKHA5, DDX60L, NFKBID, CCAR1,
LOC100505609, ABHD2, SMURF1, SPMIP10, SCNN1A, OSTM1-AS1, PDXK, FLJ32955, INO80D, LAMA5, PDLIM5, OR7C1, LRRC39, SUPT7L, HMGA1P4, TAS2R8, YTHDC2, DKK4, SNHG3, VPS13A, LOC284578, TANC1, NRBP2, WDR11, HOMER1,
LINC00307, ADAMTS13, SLC9C2, A4GNT, RMP64, AVIL

Low expression (412):
PIGP, FTO, P2RX1, P4HA3, VBP1, DCTPP1, APOO, PGAM5, VPS26C, B4GALNT2, MRPS18A, KLHL11, MKRN7P, MBLAC1, MRPS23, ATP5PO, ANKRD39, PARN, ENPP6, POM121L2, SPARCL1, UCMA, CIAO2B, TCP11L1, PIGX,
MORC3, SEPHS2, TTLL11, DIABLO, ZDHHC14, RAB11FIP3, LOC100507480, HSD17B10, TBC1D7, LSM10, TSSC4, HTR3B, PSMD10, LCN15, DNAJB9, SYCE1L, ACOT7, HIRIP3, ZNF253, NKAP, NSMCE1, TENT4B, NDUFB10, MPC2, FLYWCH2,
GPN3, SNRPC, WDR38, SMIM13, PSMG1, SORCS1, RITA1, C16orf95, AIFM1, EIF4EBP1, SORCS3, POLR3K, CNEP1R1, SLC39A3, NABP2, KCTD17, HOATZ, PKD2L1, FAM216A, HAX1, NAE1, NAA10, TMEM255A, SLC25A30, PSMA1,
HEATR3, LINC00158, CLVS1, PRL, WDR31, CHAF1B, ABCA17P, LOC100507516, H2BC10, IGLV3-1, C5orf46, ELOF1, SRSF9, KCND1, BRD7, HSPA13, KCNK10, AMZ2P1, TMEM109, GLRA2, APEX2, SLC25A15, VKORC1, BLTP3B, SLC67A1-AS,
EIF2B1, HPRT1, DAOA, C8A, PSMC3, ZNF174, LOC284950, MDN1, PFDN2, NAXE, DCTN5, LTF, FEM1B, LRRC28, HTR1E, LRRC59, PSMD9, GPKOW, POLR2G, CUTA, SLAMF8, KDM1B, GARS1, PRDX4, MRPL14,
CRB2, ARL2, PPP1R1A, DYRK1A, APOBEC1, ICA1L, SLC27A5, UCHL3, NRSN1, CCDC34, MRPL17, ILF2, KLC2, PCDHGC5, CA5BP1, NFYB, NELFE, DNLZ, KIR2DL3, MSRB1, CLEC10A, LOC339352, ATP5MC1, TRAV24, KAZALD1,
VPREB3, DNPH1, GADD45GIP1, MRPS10, ATG4A, ZNF831, MRPS18B, FH, UTS2R, SYP, AVPR1B, KXD1, MEA1, PIN1, PCDH19, POLR3B, GNMT, PPID, SLC12A5, CHCHD2, NDUFAF4, CHRM4, LAGE3, MYL7, AATF,
PLEKHG7, MAEL, CPA5, GPR35, ZNF572, BCAR4, HAVCR2, MAPRE1, CREM, TIMM8A, PSMD13, PRR9, KCTD20, BNIP1, TP53RK, CFAP298, TRIAP1, GET3, PEX39, ACBD6, COPS3, FGF17, PNO1, AMER1, PSMA7,
UBE2G1, EIF2B3, TKTL2, PRPS1, CD81, TMEM50B, LMOD1, VPS18, FSD1, MYRIP, NTM, RAD51C, HAUS7, RCAN1, LAP3, NUCB2, PSMB2, RRP36, UBE2J1, NDUFS7, SOX15, CCDC126, NUDT18, PSMD14, STPG2,
LOC100289092, MRPL4, NOTUM, PKNOX2, CCNQ, LOC100287015, CMC2, MOCS3, KBTBD4, MGARP, DUSP21, LAS1L, LIAT1, P2RX6, C21orf91-OT1, TIMM17B, VTA1, ZNF430, VPS4A, PSMC4, KNCN, MRPL21, UPK3A, FGGY, CSNK2B,
RPGRIP1L, LOC283693, URB1-DT, LOC100289098, LOC728175, CFAP206, IFT52, PSPH, NMUR1, DDX19A, WDR25, RRP8, ATP6V0D1, UBE2F, PACC1, SYAP1, HK3, FARSA, MRPL34, DPM2, NTMT1, GINM1, HARBI1, EIF2AK3, HMOX2,
COQ5, RBMX2, TMEM116, PSMB6, PSKH1, KATNB1, VCF2, B3GAT3, SLC5A4, RTN4IP1, IL27, H2AP, VAMP7, TRDN, POLDIP2, SCN4B, SAP30, GLB1L3, MED27, ID2, PPP4C, PRR7, SPINDOC, ANAPC5, CHST5,
KRTAP2-4, SF3B5, NRAD1, USP30, SDF2L1, LEPROTL1, CRYBA2, TMEM268, RPP40, RBMY2FP, NFATC3, PPP1R7, PEX16, GK, C9orf43, UBE2D4, SPATC1L, LOC100506371, SLC5A1, PGLYRP4, CRYL1, PIAS4, CCNA1, RFESD, HTR1D,
ZNF385A, SOD1, GRIK4, CDIP1, ALB, MYL4, SCOC, PLBD2, DDN, COPE, MIS18A, UBL4A, MRPL39, BOLA3, EEF1AKMT1, BSG, MAPKAPK5, HLA-G, SCAMP2, DEXI, GPR132, RNF32, MRPL54, EXOSC6, CSF1R,
ASF1A, ATP6V1E2, RNFT2, FUOM, FARSB, PCYOX1L, SMIM29, TPTE2P6, LYRM2, COX10, SALL2, XTBD1, ZNF598, TYR, SHCBP1, SH2D3C, MPLKIP, IL16, CCDC124, CDKAL1, TBXAS1, KCNIP1, EXT2, POLR2K, RFK,
IQCF1, LSM4, TMEM70, UBQLN2, FAM133A, SLC25A11, CCDC22, SCML2, EIF2B2, LNP1, LINC00294, TRAM2, ABHD16A, C21orf91, BMP6, JAKMIP1, EGR4, LIPC, FYTTD1, SNHG9, FAM32A, ALDH18A1, QDPR, ASMTL, TBPL1,
SMPD1, SSR4, CD99L2, RAB3A, TMEM187, TMEM255B, RALA, IDH2, GAB4, MPHOSPH6, MAPRE2, SLC29A1
